regulation of cardiac muscle cell apoptotic process
Homo sapiens, Harmonizome dataset GO Biological Process Annotations

Any process that modulates the rate or extent of cardiac cell apoptotic process, a form of programmed cell death induced by external or internal signals that trigger the activity of proteolytic caspases whose actions dismantle a cardiac muscle cell and result in its death. (Gene Ontology, GO_0010665)

Link: http://amigo.geneontology.org/amigo/term/GO:0010665
Set type: biological process
Association: gene-biological process associations from curated gene annotations
Measurement: association by literature curation

Genes (14):
HMGCR, CXCR2, LTK, ILK, FNDC1, NKX2-5, HEY2, HAND2, MYOCD, TIGAR, CAMK2A, SFRP2, PDPK1, TP53
